Organism: Homo sapiens
Source: Enrichr library Rare Diseases GeneRIF ARCHS4 Predictions
Set type: genes associated with a disease
Resource: https://www.ncbi.nlm.nih.gov/gene/about-generif

Genes (200):
ADAMTS7 ADGRA3 ADGRL1 ADGRL2 AFDN AGAP1 ALDH7A1 APCDD1 APP ARHGAP21 ATP1B2 AUTS2 B4GALNT4 BCL9 BOC CACHD1 CACNG7 CADM4 CBX1 CCN1 CDH2 CDK2AP1 CDON CECR2 CELSR2
CHAD CHST3 CNTFR COL11A1 COL4A5 COL4A6 CRB2 CRISPLD1 CSNK1E CTBP2 DAG1 DBN1 DCHS1 DDR1 DENND2B DLG5 DMP1 DOCK1 DYNC1LI2 EFNB2 EFS EIF4G3 ENAH EPN2 EXTL3
FADS2 FAM168A FAM171A1 FAT3 FBN3 FBXL7 FERMT2 FGFBP3 FGFR1 FGFR2 FKBP10 FMNL2 FRAS1 FZD2 FZD3 FZD7 GAS1 GJC1 GLI2 GLI3 GPC4 GPM6B GPRC5B GTF2IP4 GULP1
HIP1 HMGA2 HNRNPA0 IBSP IGDCC3 IGF2BP1 IGF2BP2 IGFBP2 IL17RD IRX2 JAG1 JAM3 KIF1B KIRREL1 KRT77 LLGL1 LRIG1 LRP4 LRP6 LRRN1 MAGI1 MARCKSL1 MDK MEGF10 MEGF8
MEPE MID1 MPDZ MYH10 MYO10 NAV2 NCKAP1 NEO1 NFATC4 NLGN2 NLGN4X NOTCH3 NPAS3 NR2F1 NT5DC2 NXN NYNRIN OBSL1 OLFM2 PCDH18 PCDHGC3 PCGF2 PHLPP1 PLCG1 PLPP3
PLXNB1 PODXL POU3F3 PRRC2B PTCH1 PTK2 PTK7 PTN PTPN13 PTPRG PTPRS QKI RCOR2 RFX4 RGMA RND2 ROBO1 SALL1 SALL2 SALL3 SASH1 SCRN1 SDC3 SDK2 SELENON
SEMA6A SEPTIN10 SEPTIN11 SEPTIN2 SERPINH1 SFRP1 SH3BP4 SH3PXD2B SHISA3 SLIT2 SMAD5 SMO SOX12 SOX2 SOX21 SOX9 SPAG9 SPRED1 TCF7L1 TEAD1 TEAD2 TENM3 TENM4 TJP1 TLE1
TMEFF1 TMEM47 TMEM98 TNRC6A TPBG TRIL TRIM71 TSPAN11 TTYH1 TTYH3 TYRO3 VANGL2 WASF3 WLS WSCD1 WWC2 YAP1 ZCCHC14 ZCCHC24 ZFTA ZIC5 ZNF423 ZNF462 ZNF532 ZNRF3

Set: Polysyndactyly type 4
